Structure: pericardio-peritoneal canal
Species: Mus musculus
Database: Alliance of Genome Resources curated wild-type expression
Identifier: EMAPA:16282
Parent terms: part of intraembryonic coelom
Child terms with annotated genes: pericardio-peritoneal canal mesothelium (7)
Aspect: anatomical structure

Genes expressed here (6):
- Gbx1 (gastrulation brain homeobox 1): (TS13, RNA in situ) PMID:14745958; (TS14, RNA in situ) PMID:12799077; 1 more
- Hs6st2 (heparan sulfate 6-O-sulfotransferase 2): (TS15, RNA in situ) PMID:15499561
- Pitx2 (paired-like homeodomain transcription factor 2): (TS15, RNA in situ) PMID:21224256
- Rarb (retinoic acid receptor, beta): (TS17, RNA in situ) PMID:10842077
- Smarca2 (SWI/SNF related BAF chromatin remodeling complex subunit ATPase 2): (TS13, immunohistochemistry) PMID:11231080
- Tardbp (TAR DNA binding protein): (TS15, knock-in reporter) PMID:20040602

Further genes annotated to more specific terms (7):
- Plpp3 (phospholipid phosphatase 3)
- Foxc1 (forkhead box C1)
- Tbx18 (T-box18)
- Aldh1a2 (aldehyde dehydrogenase family 1, subfamily A2)
- Ccbe1 (collagen and calcium binding EGF domains 1)
- Sned1 (sushi, nidogen and EGF-like domains 1)
- Isl1 (ISL1 transcription factor, LIM/homeodomain)
